GO term: regulation of synaptic transmission, GABAergic
Species: Danio rerio
Database: Gene Ontology annotations
Description: Any process that modulates the frequency, rate or extent of GABAergic synaptic transmission, the process of communication from a neuron to another neuron across a synapse using the neurotransmitter gamma-aminobutyric acid (GABA).
Identifier: GO:0032228
Parent terms: is a modulation of chemical synaptic transmission
Regulates: regulates synaptic transmission, GABAergic
Child terms with annotated genes: positive regulation of synaptic transmission, GABAergic (1)
Aspect: biological process
Evidence codes: IBA biological aspect of ancestor; IMP mutant phenotype; ISS sequence or structural similarity

Genes annotated directly (5):
- necab2 (N-terminal EF-hand calcium binding protein 2): acts upstream of or within, IMP PMID:35909444
- npas4a (neuronal PAS domain protein 4a): involved in, ISS
- plcl1 (phospholipase C like 1): involved in, IBA
- plcl2 (phospholipase C like 2): involved in, IBA
- usp46 (ubiquitin specific peptidase 46): involved in, ISS

Further genes annotated to more specific terms (1):
nalcn
